positive regulation by host of viral genome replication
Homo sapiens, miEAA, miRPathDB GO Biological process mature

microRNAs (6):
hsa-miR-15a-5p hsa-miR-195-5p hsa-miR-503-5p hsa-miR-365a-3p hsa-miR-15b-5p hsa-miR-301a-3p
